Magnetite Nanoparticles
Homo sapiens, Harmonizome dataset CTD Gene-Chemical Interactions

Link: http://ctdbase.org/detail.go?type=chem&acc=D058185
Set type: chemical
Association: gene-chemical associations by manual literature curation
Measurement: association by literature curation

Genes (14):
- RELA (RELA proto-oncogene, NF-kB subunit)
- BCL2 (BCL2 apoptosis regulator)
- CASP3 (caspase 3)
- IL4 (interleukin 4)
- IL5 (interleukin 5)
- BAX (BCL2 associated X, apoptosis regulator)
- IL2 (interleukin 2)
- ABCB1 (ATP binding cassette subfamily B member 1)
- TNF (tumor necrosis factor)
- NFKBIA (NFKB inhibitor alpha)
- BIRC5 (baculoviral IAP repeat containing 5)
- IL6 (interleukin 6)
- IL1B (interleukin 1 beta)
- TP53 (tumor protein p53)
